Organism: Homo sapiens
Source: MSigDB 2026.2.Hs, Human Phenotype Ontology

Members (57):
DHCR24, DHCR7, B3GAT3, XPO1, RAB23, PEX5, RFC4, MEG3, TUBB3, TNNT3, SKI, XYLT1, MET, DDR2, DLK1, ELFN1, CACHD1, SLC26A2, VAC14, FIBP, UBAP2L, SOX9, WDR26, LETM1, TRPV4,
SH3PXD2B, PEX2, WNT7A, FGFRL1, REL, PIEZO2, MAPK1, NALCN, ZFX, LMNB2, SLC35A2, CHST3, PEX1, UBE3B, CTBP1, FIG4, MYH8, CPLX1, GUSB, EZH2, RAB3GAP2, TOP2B, B3GALT6, TNNI2, GLI3,
FBN2, RTL1, FGD1, FBN1, NSD2, BCL11A, ZBTB20

Gene list: HP_METATARSUS_ADDUCTUS
Metatarsus adductus. The metatarsals are deviated medially (tibially), that is, the bones in the front half of the foot bend or turn in toward the body. [https://orcid.org/0000-0002-0736-9199, PMID:19125433]
Exact source: HP:0001840
